GO term: methylthioribulose 1-phosphate dehydratase activity
Species: Rattus norvegicus
Database: Gene Ontology annotations
Description: Catalysis of the reaction: S-methyl-5-thio-D-ribulose 1-phosphate = 5-(methylthio)-2,3-dioxopentyl phosphate + H2O.
Identifier: GO:0046570
Synonyms: 5-methylthioribulose-1-phosphate 4-dehydratase activity; methylthioribulose-1-phosphate dehydratase activity; S-methyl-5-thio-D-ribulose-1-phosphate hydro-lyase activity; S-methyl-5-thio-D-ribulose-1-phosphate hydro-lyase[5-(methylthio)-2,3-dioxopentyl-phosphate-forming]
Parent terms: is a hydro-lyase activity
Aspect: molecular function
Evidence codes: IBA biological aspect of ancestor; IEA electronic annotation; ISO sequence orthology

Genes annotated directly (1):
- Apip (APAF1 interacting protein): enables, IEA; IBA; ISO
